Gene list: anterograde dendritic transport
Species: Homo sapiens
Database: Harmonizome dataset GO Biological Process Annotations 2023
Link: http://amigo.geneontology.org/amigo/term/GO_0098937
Set type: biological process
Association: gene-biological process associations from curated gene annotations
Measurement: association by literature curation

Genes (7):
KIF17 KIF3B KIF5A KIF5B KIF5C STAU1 STAU2
